Invasive Aspergillosis
Homo sapiens, Harmonizome dataset DisGeNET Gene-Disease Associations

An aspergillosis that is a serious fungal infection of the lung with pneumonia caused by Aspergillus, which spreads to other parts of the body through bloodstream in patients with acute leukemia and recipients of tissue transplants. Clinical symptoms include pulmonary nodules and hemorrhage. (Human Disease Ontology, DOID_0050073)

Link: https://www.disgenet.org/browser/0/1/0/C0238013
Set type: disease
Association: gene-disease associations curated from genetic association studies
Measurement: genetic association by data aggregation from genome-wide association and other genetic association studies

Genes (48):
- ACLY (ATP citrate lyase)
- ADIPOQ (adiponectin, C1Q and collagen domain containing)
- ANXA1 (annexin A1)
- CARTPT (CART prepropeptide)
- CD34 (CD34 molecule)
- CDC37 (cell division cycle 37, HSP90 cochaperone)
- CEL (carboxyl ester lipase)
- CLEC7A (C-type lectin domain containing 7A)
- CRHR1 (corticotropin releasing hormone receptor 1)
- CRHR2 (corticotropin releasing hormone receptor 2)
- CXCL10 (C-X-C motif chemokine ligand 10)
- CXCL8 (C-X-C motif chemokine ligand 8)
- CYBB (cytochrome b-245 beta chain)
- CYP2C19 (cytochrome P450 family 2 subfamily C member 19)
- CYP3A4 (cytochrome P450 family 3 subfamily A member 4)
- CYP51A1 (cytochrome P450 family 51 subfamily A member 1)
- DECR1 (2,4-dienoyl-CoA reductase 1)
- ETFA (electron transfer flavoprotein subunit alpha)
- FBXO15 (F-box protein 15)
- HSP90AA1 (heat shock protein 90 alpha family class A member 1)
- IFNG (interferon gamma)
- IL1A (interleukin 1 alpha)
- IL1B (interleukin 1 beta)
- KAT2A (lysine acetyltransferase 2A)
- LINC02210-CRHR1 (LINC02210-CRHR1 readthrough)
- MAEA (macrophage erythroblast attacher, E3 ubiquitin ligase)
- MBD2 (methyl-CpG binding domain protein 2)
- MBL2 (mannose binding lectin 2)
- MUC1 (mucin 1, cell surface associated)
- NOD1 (nucleotide binding oligomerization domain containing 1)
- NOD2 (nucleotide binding oligomerization domain containing 2)
- PARP9 (poly(ADP-ribose) polymerase family member 9)
- PER2 (period circadian regulator 2)
- PLG (plasminogen)
- PTX3 (pentraxin 3)
- S100B (S100 calcium binding protein B)
- SCT (secretin)
- SFTPD (surfactant protein D)
- SLC27A5 (solute carrier family 27 member 5)
- SPTA1 (spectrin alpha, erythrocytic 1)
- SYK (spleen associated tyrosine kinase)
- TLR1 (toll like receptor 1)
- TLR2 (toll like receptor 2)
- TLR4 (toll like receptor 4)
- TLR5 (toll like receptor 5)
- TLR6 (toll like receptor 6)
- TLR7 (toll like receptor 7)
- TLR9 (toll like receptor 9)
